methylglutaconyl-CoA hydratase activity
Mus musculus, Gene Ontology annotations

Catalysis of the reaction: (S)-3-hydroxy-3-methylglutaryl-CoA = trans-3-methylglutaconyl-CoA + H2O.

Identifier: GO:0004490
Parent terms: is a hydro-lyase activity
Aspect: molecular function
Evidence codes: IBA biological aspect of ancestor; IEA electronic annotation; ISO sequence orthology

Genes annotated directly (1):
- Auh (AU RNA binding protein/enoyl-coenzyme A hydratase): enables, IEA; IBA; ISO; ISO (part of L-leucine catabolic process) PMID:12434311
